# PD084163

Organism: Homo sapiens
Source: Probes & Drugs

Targets (4):
- GSR (glutathione-disulfide reductase): biochemical pActivity 8.39
- TXNRD1 (thioredoxin reductase 1): biochemical pActivity 6.67
- TXNRD2 (thioredoxin reductase 2): biochemical pActivity 6.67
- TXNRD3 (thioredoxin reductase 3): biochemical pActivity 6.67
